# HNF1A

Organism: Homo sapiens
Source: Enrichr library Transcription Factor PPIs
Set type: proteins that physically interact with the named protein or belong to its complex

Genes (52):
ACTB, ALB, ANXA2, BCR, CALM3, CBX3, CDX2, CEBPA, CREBBP, CTNNB1, DACT2, DYRK1B, EMX1, EP300, FABP5, FOS, GATA5, GTF2A1, H2AC21, HMGB1, HNF1B, HNF4A, HNF4G, IGFBP7, KAT2B,
LDHA, PCBD1, PCBD2, PEBP1, POU2F1, RAC3, RANBP1, RHPN2, RPSAP15, RYR3, SIRT1, SMPDL3A, SNRPA1, SNX14, SRC, SRSF7, STAT3, TBCA, TCEAL5, TLE1, TLE5, VCP, VIM, YWHAB, YWHAE,
YWHAG, YWHAZ
